microRNA set: ciliary neurotrophic factor-mediated signaling pathway (GO:0070120)
Species: Homo sapiens
Database: miEAA, GO Annotations indirect mature

microRNAs (244):
hsa-let-7a-5p, hsa-let-7b-5p, hsa-let-7c-3p, hsa-let-7c-5p, hsa-let-7d-5p, hsa-let-7e-5p, hsa-let-7f-5p, hsa-let-7g-5p, hsa-let-7i-5p, hsa-miR-1-3p, hsa-miR-101-3p, hsa-miR-103a-2-5p, hsa-miR-1184, hsa-miR-124-3p, hsa-miR-1252-3p, hsa-miR-125a-5p, hsa-miR-125b-5p, hsa-miR-126-5p, hsa-miR-1277-3p, hsa-miR-1277-5p, hsa-miR-128-3p, hsa-miR-1292-3p, hsa-miR-1296-5p, hsa-miR-1303, hsa-miR-1304-3p,
hsa-miR-1307-3p, hsa-miR-132-3p, hsa-miR-134-5p, hsa-miR-142-3p, hsa-miR-144-3p, hsa-miR-147a, hsa-miR-1537-3p, hsa-miR-184, hsa-miR-190a-3p, hsa-miR-190a-5p, hsa-miR-190b-5p, hsa-miR-1915-3p, hsa-miR-192-5p, hsa-miR-202-3p, hsa-miR-203a-3p, hsa-miR-2052, hsa-miR-20b-3p, hsa-miR-21-5p, hsa-miR-212-3p, hsa-miR-215-5p, hsa-miR-216a-3p, hsa-miR-219a-1-3p, hsa-miR-221-5p, hsa-miR-223-3p, hsa-miR-223-5p,
hsa-miR-2355-3p, hsa-miR-23a-3p, hsa-miR-25-3p, hsa-miR-26b-3p, hsa-miR-26b-5p, hsa-miR-27a-3p, hsa-miR-27b-3p, hsa-miR-302c-3p, hsa-miR-30a-5p, hsa-miR-30b-5p, hsa-miR-30c-5p, hsa-miR-30d-5p, hsa-miR-30e-5p, hsa-miR-3118, hsa-miR-3120-3p, hsa-miR-3137, hsa-miR-3164, hsa-miR-3177-5p, hsa-miR-32-5p, hsa-miR-329-3p, hsa-miR-331-5p, hsa-miR-335-3p, hsa-miR-335-5p, hsa-miR-340-5p, hsa-miR-34a-5p,
hsa-miR-34b-3p, hsa-miR-34c-5p, hsa-miR-3614-3p, hsa-miR-3616-5p, hsa-miR-3619-3p, hsa-miR-362-3p, hsa-miR-363-3p, hsa-miR-3658, hsa-miR-367-3p, hsa-miR-3681-3p, hsa-miR-3692-3p, hsa-miR-377-3p, hsa-miR-3908, hsa-miR-3924, hsa-miR-3927-5p, hsa-miR-3941, hsa-miR-3942-5p, hsa-miR-4252, hsa-miR-4272, hsa-miR-4284, hsa-miR-4304, hsa-miR-4328, hsa-miR-4330, hsa-miR-4418, hsa-miR-4438,
hsa-miR-4455, hsa-miR-4458, hsa-miR-4473, hsa-miR-449b-3p, hsa-miR-4500, hsa-miR-4501, hsa-miR-451a, hsa-miR-451b, hsa-miR-4529-5p, hsa-miR-4635, hsa-miR-4638-5p, hsa-miR-4650-3p, hsa-miR-4661-5p, hsa-miR-4678, hsa-miR-4695-3p, hsa-miR-4703-5p, hsa-miR-4720-3p, hsa-miR-4722-3p, hsa-miR-4726-3p, hsa-miR-4729, hsa-miR-4738-3p, hsa-miR-4753-3p, hsa-miR-4760-3p, hsa-miR-4766-3p, hsa-miR-4768-5p,
hsa-miR-4778-5p, hsa-miR-4782-5p, hsa-miR-4785, hsa-miR-4789-5p, hsa-miR-4793-5p, hsa-miR-4795-3p, hsa-miR-4795-5p, hsa-miR-4804-3p, hsa-miR-4804-5p, hsa-miR-488-5p, hsa-miR-493-3p, hsa-miR-495-3p, hsa-miR-499a-3p, hsa-miR-5003-3p, hsa-miR-5010-3p, hsa-miR-5011-5p, hsa-miR-509-3-5p, hsa-miR-509-5p, hsa-miR-510-3p, hsa-miR-511-3p, hsa-miR-512-3p, hsa-miR-513a-5p, hsa-miR-515-5p, hsa-miR-516b-5p, hsa-miR-5197-5p,
hsa-miR-519d-5p, hsa-miR-519e-5p, hsa-miR-520f-3p, hsa-miR-526b-5p, hsa-miR-548a-5p, hsa-miR-548ab, hsa-miR-548ad-5p, hsa-miR-548ae-3p, hsa-miR-548ae-5p, hsa-miR-548ah-3p, hsa-miR-548aj-3p, hsa-miR-548ak, hsa-miR-548am-3p, hsa-miR-548am-5p, hsa-miR-548ap-5p, hsa-miR-548aq-3p, hsa-miR-548aq-5p, hsa-miR-548ar-5p, hsa-miR-548as-5p, hsa-miR-548at-3p, hsa-miR-548au-5p, hsa-miR-548av-5p, hsa-miR-548ay-3p, hsa-miR-548ay-5p, hsa-miR-548b-5p,
hsa-miR-548bb-5p, hsa-miR-548c-5p, hsa-miR-548d-5p, hsa-miR-548h-5p, hsa-miR-548i, hsa-miR-548j-3p, hsa-miR-548j-5p, hsa-miR-548k, hsa-miR-548l, hsa-miR-548o-5p, hsa-miR-548p, hsa-miR-548w, hsa-miR-548x-3p, hsa-miR-548y, hsa-miR-551b-5p, hsa-miR-5582-3p, hsa-miR-5589-3p, hsa-miR-559, hsa-miR-5680, hsa-miR-5688, hsa-miR-5695, hsa-miR-5697, hsa-miR-570-3p, hsa-miR-5706, hsa-miR-573,
hsa-miR-574-5p, hsa-miR-590-3p, hsa-miR-603, hsa-miR-6073, hsa-miR-6074, hsa-miR-6083, hsa-miR-6126, hsa-miR-615-3p, hsa-miR-619-5p, hsa-miR-630, hsa-miR-6504-3p, hsa-miR-6507-3p, hsa-miR-6509-5p, hsa-miR-653-5p, hsa-miR-6727-3p, hsa-miR-6741-3p, hsa-miR-6747-3p, hsa-miR-676-3p, hsa-miR-6764-5p, hsa-miR-6790-3p, hsa-miR-6807-5p, hsa-miR-6809-3p, hsa-miR-6818-5p, hsa-miR-6820-3p, hsa-miR-6821-3p,
hsa-miR-6833-3p, hsa-miR-6840-3p, hsa-miR-6864-5p, hsa-miR-6867-5p, hsa-miR-6890-3p, hsa-miR-7-1-3p, hsa-miR-7-2-3p, hsa-miR-708-5p, hsa-miR-7151-3p, hsa-miR-7156-3p, hsa-miR-7852-3p, hsa-miR-8054, hsa-miR-8060, hsa-miR-8068, hsa-miR-8485, hsa-miR-892a, hsa-miR-92a-3p, hsa-miR-92b-3p, hsa-miR-98-5p
